GO term: NAD+ nucleosidase activity, cyclic ADP-ribose generating
Species: Danio rerio
Database: Gene Ontology annotations
Description: Catalysis of the reaction: NAD+ + H2O = ADP-D-ribose + nicotinamide + H+, in a two step reaction: first an ADP-ribosyl cyclase reaction to synthesise cyclic ADP-ribose, followed by a cyclic ADP-ribose hydrolase reaction to generate (linear) ADP-ribose.
Identifier: GO:0061809
Synonyms: ADP-ribosyl cyclase/cyclic ADP-ribose hydrolase
Parent terms: is a hydrolase activity, hydrolyzing N-glycosyl compounds
Aspect: molecular function
Evidence codes: IBA biological aspect of ancestor; IEA electronic annotation; ISS sequence or structural similarity

Genes annotated directly (2):
- cd38: enables, IEA; IBA
- sarm1 (sterile alpha and TIR motif containing 1): enables, IEA; ISS

Genes annotated directly: enables, IEA (4):
il1rapl1a, il1rapl1b, il1rapl2, tlr21
